Organism: Homo sapiens
Source: Enrichr library Rummagene signatures
Set type: gene sets mined from supplementary tables of open-access papers
Resource: https://rummagene.com/

Labelled up (14):
- ADAMTS7 (ADAM metallopeptidase with thrombospondin type 1 motif 7)
- KIFC3 (kinesin family member C3)
- ARRDC3 (arrestin domain containing 3)
- KCNMA1 (potassium calcium-activated channel subfamily M alpha 1)
- EIF4EBP2 (eukaryotic translation initiation factor 4E binding protein 2)
- TBC1D1 (TBC1 domain family member 1)
- IPO7 (importin 7)
- C3 (complement C3)
- ALDOC (aldolase, fructose-bisphosphate C)
- ATMIN (ATM interactor)
- CHD3 (chromodomain helicase DNA binding protein 3)
- TRAK2 (trafficking kinesin protein 2)
- IL17RA (interleukin 17 receptor A)
- CACHD1 (cache domain containing 1)

Gene list: PMC9538974-JCB 202111137 TableS3.xlsx-AD16 EX527 Up Genes GO BP-Unnamed 144
Study: PMC9538974
